nucleotide transport
Homo sapiens, Gene Ontology annotations

The directed movement of a nucleotide, any compound consisting of a nucleoside that is esterified with (ortho)phosphate, into, out of or within a cell.

Identifier: GO:0006862
Parent terms: is a organophosphate ester transport; is a nucleobase-containing compound transport
Child terms with annotated genes: pyrimidine nucleotide transport (4); purine nucleotide transport (38); FAD transport (2); deoxynucleotide transport (1); cyclic nucleotide transport (10); nucleotide transmembrane transport (29)
Aspect: biological process
Evidence codes: IEA electronic annotation; IMP mutant phenotype

Genes annotated directly (4):
- EPG5 (ectopic P-granules 5 autophagy tethering factor): involved in, IMP PMID:29130391
- SLC25A36 (solute carrier family 25 member 36): involved in, IEA
- SLC25A32 (solute carrier family 25 member 32): involved in, IEA
- SLC25A33 (solute carrier family 25 member 33): involved in, IEA

Further genes annotated to more specific terms (42):
- ABCC1 (ATP binding cassette subfamily C member 1 (ABCC1 blood group))
- ABCC11 (ATP binding cassette subfamily C member 11)
- ABCC4 (ATP binding cassette subfamily C member 4 (PEL blood group))
- ABCC5 (ATP binding cassette subfamily C member 5)
- ABCC6 (ATP binding cassette subfamily C member 6)
- ADCY10 (adenylate cyclase 10)
- ANKH (ANKH inorganic pyrophosphate transport regulator)
- CALHM1 (calcium homeostasis modulator 1)
- CALHM2 (calcium homeostasis modulator family member 2)
- CALHM3 (calcium homeostasis modulator 3)
- CALHM6 (calcium homeostasis modulator family member 6)
- CD47 (CD47 molecule)
- CR1 (complement C3b/C4b receptor 1 (Knops blood group))
- LRRC8A (leucine rich repeat containing 8 VRAC subunit A)
- LRRC8B (leucine rich repeat containing 8 VRAC subunit B)
- LRRC8C (leucine rich repeat containing 8 VRAC subunit C)
- LRRC8E (leucine rich repeat containing 8 VRAC subunit E)
- PANX1 (pannexin 1)
- SHOC2 (SHOC2 leucine rich repeat scaffold protein)
- SLC17A9 (solute carrier family 17 member 9)
- SLC19A1 (solute carrier family 19 member 1)
- SLC25A17 (solute carrier family 25 member 17)
- SLC25A19 (solute carrier family 25 member 19)
- SLC25A23 (solute carrier family 25 member 23)
- SLC25A24 (solute carrier family 25 member 24)
- SLC25A25 (solute carrier family 25 member 25)
- SLC25A31 (solute carrier family 25 member 31)
- SLC25A4 (solute carrier family 25 member 4)
- SLC25A41 (solute carrier family 25 member 41)
- SLC25A42 (solute carrier family 25 member 42)
- SLC25A47 (solute carrier family 25 member 47)
- SLC25A5 (solute carrier family 25 member 5)
- SLC25A51 (solute carrier family 25 member 51)
- SLC25A52 (solute carrier family 25 member 52)
- SLC25A53 (solute carrier family 25 member 53)
- SLC25A6 (solute carrier family 25 member 6)
- SLC35A1 (solute carrier family 35 member A1)
- SLC35A4 (solute carrier family 35 member A4)
- SLC35B1 (solute carrier family 35 member B1)
- SLC35B2 (solute carrier family 35 member B2)
- SLC35B3 (solute carrier family 35 member B3)
- SLC46A2 (solute carrier family 46 member 2)
